GO term: RNA methylation
Species: Xenopus laevis
Database: Gene Ontology annotations
Description: Posttranscriptional addition of a methyl group to either a nucleotide or 2'-O ribose in a polyribonucleotide. Usually uses S-adenosylmethionine as a cofactor.
Identifier: GO:0001510
Parent terms: is a RNA modification; is a macromolecule methylation
Child terms with annotated genes: tRNA methylation (12); rRNA methylation (9); 7-methylguanosine cap hypermethylation (2); RNA (guanine-N7)-methylation (3)
Aspect: biological process
Evidence codes: ISS sequence or structural similarity

Genes annotated directly (1):
- mettl14.L (methyltransferase 14, N6-adenosine-methyltransferase non-catalytic subunit L homeolog): acts upstream of or within, ISS

Further genes annotated to more specific terms (23):
- emg1.L (EMG1 N1-specific pseudouridine methyltransferase L homeolog)
- nsun2.S (NOP2/Sun RNA methyltransferase 2 S homeolog)
- trmt61a.L (tRNA methyltransferase 61A L homeolog)
- trmt5.L (tRNA methyltransferase 5 L homeolog)
- mettl1.L (methyltransferase 1, tRNA methylguanosine L homeolog)
- alkbh8.S (alkB homolog 8, tRNA methyltransferase S homeolog)
- bud23.L (BUD23, rRNA methyltransferase and ribosome maturation factor L homeolog)
- mettl6.L (methyltransferase 6, tRNA N3-cytidine L homeolog)
- emg1.S (EMG1 N1-specific pseudouridine methyltransferase S homeolog)
- mettl6.S (methyltransferase 6, tRNA N3-cytidine S homeolog)
- ftsj3.L (FtsJ RNA methyltransferase homolog 3 L homeolog)
- nsun5.L (NOP2/Sun RNA methyltransferase 5 L homeolog)
- tgs1.S (trimethylguanosine synthase 1 S homeolog)
- trmt6.L (tRNA methyltransferase 6 L homeolog)
- wdr4.S (WD repeat domain 4 S homeolog)
- trmt61b.L (tRNA methyltransferase 61B L homeolog)
- tgs1.L (trimethylguanosine synthase 1 L homeolog)
- trmt13.L (tRNA methyltransferase 13 homolog (S. cerevisiae) L homeolog)
- trmt6.S (tRNA methyltransferase 6 S homeolog)
- dimt1.L (DIM1 rRNA methyltransferase and ribosome maturation factor L homeolog)
- zcchc4.S (zinc finger CCHC-type containing 4 S homeolog)
- tfb1m.L (transcription factor B1, mitochondrial L homeolog)
- fbl.S (fibrillarin S homeolog)
